Organism: Homo sapiens
Source: Enrichr library Rummagene transcription factors
Set type: gene sets mined from supplementary tables of open-access papers
Resource: https://rummagene.com/

Genes (142):
- MLLT11 (MLLT11 transcription factor 7 cofactor)
- STK25 (serine/threonine kinase 25)
- NOP14 (NOP14 nucleolar protein)
- BICD2 (BICD cargo adaptor 2)
- BUD31 (BUD31 spliceosome associated protein)
- TCEANC2 (transcription elongation factor A N-terminal and central domain containing 2)
- ALG10B (ALG10 alpha-1,2-glucosyltransferase B)
- PRMT6 (protein arginine methyltransferase 6)
- ZNF90 (zinc finger protein 90)
- ZNF569 (zinc finger protein 569)
- EXOC2 (exocyst complex component 2)
- ZNF235 (zinc finger protein 235)
- ARPC2 (actin related protein 2/3 complex subunit 2)
- ATG101 (autophagy related 101)
- PANK3 (pantothenate kinase 3)
- HMBOX1 (homeobox containing 1)
- PNKD (PNKD metallo-beta-lactamase domain containing)
- MEX3A (mex-3 RNA binding family member A)
- MORN1 (MORN repeat containing 1)
- KIF3B (kinesin family member 3B)
- ZNF708 (zinc finger protein 708)
- ZNF732 (zinc finger protein 732)
- TOR4A (torsin family 4 member A)
- DDX23 (DEAD-box helicase 23)
- METTL21A (methyltransferase 21A, HSPA lysine)
- MRPS26 (mitochondrial ribosomal protein S26)
- TRAPPC3 (trafficking protein particle complex subunit 3)
- MYBL1 (MYB proto-oncogene like 1)
- SNRPD1 (small nuclear ribonucleoprotein D1 polypeptide)
- ASB1 (ankyrin repeat and SOCS box containing 1)
- PEX1 (peroxisomal biogenesis factor 1)
- ZNF595 (zinc finger protein 595)
- VCPIP1 (valosin containing protein interacting protein 1)
- SENP1 (SUMO specific peptidase 1)
- SPECC1 (sperm antigen with calponin homology and coiled-coil domains 1)
- PHB2 (prohibitin 2)
- PSENEN (presenilin enhancer, gamma-secretase subunit)
- EXOSC4 (exosome component 4)
- ETV6 (ETS variant transcription factor 6)
- YAP1 (Yes1 associated transcriptional regulator)
- RABAC1 (Rab acceptor 1)
- DPP9 (dipeptidyl peptidase 9)
- TMEM115 (transmembrane protein 115)
- CHMP4BP1 (charged multivesicular body protein 4B pseudogene 1)
- FAM222A (family with sequence similarity 222 member A)
- VMA22 (vacuolar ATPase assembly factor VMA22)
- ST3GAL2 (ST3 beta-galactoside alpha-2,3-sialyltransferase 2)
- ZNF117 (zinc finger protein 117)
- NUTF2 (nuclear transport factor 2)
- AP2S1 (adaptor related protein complex 2 subunit sigma 1)
- ENY2 (ENY2 transcription and export complex 2 subunit)
- FCHSD2 (FCH and double SH3 domains 2)
- MED15 (mediator complex subunit 15)
- ZNF726 (zinc finger protein 726)
- ZNF32 (zinc finger protein 32)
- GPBP1L1 (GC-rich promoter binding protein 1 like 1)
- C8G (complement C8 gamma chain)
- TECPR1 (tectonin beta-propeller repeat containing 1)
- ING4 (inhibitor of growth family member 4)
- CCDC150 (coiled-coil domain containing 150)
- FAM120B (family with sequence similarity 120 member B)
- GARRE1 (granule associated Rac and RHOG effector 1)
- GFUS (GDP-L-fucose synthase)
- CHMP4B (charged multivesicular body protein 4B)
- PRCC (proline rich mitotic checkpoint control factor)
- EIF2AK4 (eukaryotic translation initiation factor 2 alpha kinase 4)
- FAF2 (Fas associated factor family member 2)
- ZNF696 (zinc finger protein 696)
- IMP4 (IMP U3 small nucleolar ribonucleoprotein 4)
- CKS1B (CDC28 protein kinase regulatory subunit 1B)
- NFKB2 (nuclear factor kappa B subunit 2)
- AAMP (angio associated migratory cell protein)
- BANP (BTG3 associated nuclear protein)
- CDC45 (cell division cycle 45)
- SLC4A2 (solute carrier family 4 member 2)
- ZNF45 (zinc finger protein 45)
- FBXO46 (F-box protein 46)
- HIKESHI (heat shock protein nuclear import factor hikeshi)
- ZNF260 (zinc finger protein 260)
- CRTC2 (CREB regulated transcription coactivator 2)
- CAPRIN2 (caprin family member 2)
- DR1 (down-regulator of transcription 1)
- UBAC1 (UBA domain containing 1)
- PHF23 (PHD finger protein 23)
- CD2BP2 (CD2 cytoplasmic tail binding protein 2)
- TRPC4AP (transient receptor potential cation channel subfamily C member 4 associated protein)
- MRPL24 (mitochondrial ribosomal protein L24)
- LNPEP (leucyl and cystinyl aminopeptidase)
- VAPA (VAMP associated protein A)
- ZNF384 (zinc finger protein 384)
- SMCR8 (SMCR8-C9orf72 complex subunit)
- CNPPD1 (cyclin Pas1/PHO80 domain containing 1)
- TRMT1L (tRNA methyltransferase 1L)
- FBXO36 (F-box protein 36)
- UNK (unk zinc finger)
- ZNF490 (zinc finger protein 490)
- ZNF585A (zinc finger protein 585A)
- HNRNPF (heterogeneous nuclear ribonucleoprotein F)
- ANKRD24 (ankyrin repeat domain 24)
- ASAP1 (ArfGAP with SH3 domain, ankyrin repeat and PH domain 1)
- DARS2 (aspartyl-tRNA synthetase 2, mitochondrial)
- DEDD (death effector domain containing)
- ZNF728 (zinc finger protein 728)
- BLOC1S5 (biogenesis of lysosomal organelles complex 1 subunit 5)
- GSPT1 (G1 to S phase transition 1)
- SNAP29 (synaptosome associated protein 29)
- SCNM1 (sodium channel modifier 1)
- TSNAXIP1 (translin associated factor X interacting protein 1)
- ETV3 (ETS variant transcription factor 3)
- ISG20L2 (interferon stimulated exonuclease gene 20 like 2)
- RBM48 (RNA binding motif protein 48)
- TBX6 (T-box transcription factor 6)
- ZNF284 (zinc finger protein 284)
- MAD2L1BP (MAD2L1 binding protein)
- CDK5 (cyclin dependent kinase 5)
- LETM1 (leucine zipper and EF-hand containing transmembrane protein 1)
- SCYL3 (SCY1 like pseudokinase 3)
- UBA2 (ubiquitin like modifier activating enzyme 2)
- CDC40 (cell division cycle 40)
- SRD5A1 (steroid 5 alpha-reductase 1)
- PGS1 (phosphatidylglycerophosphate synthase 1)
- RPS19 (ribosomal protein S19)
- ZNF585B (zinc finger protein 585B)
- ZNF221 (zinc finger protein 221)
- SURF6 (surfeit 6)
- ZNF740 (zinc finger protein 740)
- HSPD1 (heat shock protein family D (Hsp60) member 1)
- ZNF716 (zinc finger protein 716)
- INTS9 (integrator complex subunit 9)
- GRK4 (G protein-coupled receptor kinase 4)
- B3GALT6 (beta-1,3-galactosyltransferase 6)
- TRAF7 (TNF receptor associated factor 7)
- TRAM2 (translocation associated membrane protein 2)
- TEX10 (testis expressed 10)
- ZNF718 (zinc finger protein 718)
- TSC2 (TSC complex subunit 2)
- AHSA1 (activator of HSP90 ATPase activity 1)
- AKIRIN1 (akirin 1)
- ZNF790 (zinc finger protein 790)
- LYSMD1 (LysM domain containing 1)
- ALG10 (ALG10 alpha-1,2-glucosyltransferase)
- COG8 (component of oligomeric golgi complex 8)

Set: PMC3964217-oncotarget-05-417-s001.xls-Supplemental Table 2-ETS1 High-Signal Selected Bound Promoters ETS1
Study: PMC3964217
